positive regulation of neuron differentiation
Macaca mulatta, Gene Ontology annotations

Any process that activates or increases the frequency, rate or extent of neuron differentiation.

Identifier: GO:0045666
Synonyms: up regulation of neuron differentiation; up-regulation of neuron differentiation; upregulation of neuron differentiation
Parent terms: is a positive regulation of cell differentiation; is a regulation of neuron differentiation
Regulates: positively regulates neuron differentiation
Child terms with annotated genes: positive regulation of mechanoreceptor differentiation (1); positive regulation of amacrine cell differentiation (2); positive regulation of forebrain neuron differentiation (1)
Aspect: biological process
Evidence codes: IBA biological aspect of ancestor; IEA electronic annotation

Genes annotated directly (4):
- ZC4H2 (zinc finger C4H2-type containing): involved in, IBA; IEA
- KCTD11 (potassium channel tetramerization domain containing 11): involved in, IBA
- GDPD5 (glycerophosphodiester phosphodiesterase domain containing 5): involved in, IEA; IBA
- BEND6 (BEN domain containing 6): involved in, IEA; IBA

Genes annotated directly: involved in, IEA (23):
NKX2-5, TCF4, FGFR1, BRINP1, BRINP2, NEUROD1, HEYL, ECT2, ADRA2C, BRINP3, NCOA1, ATOH1, S100B, SOX11, TRIM32, MMD2, REST, ARHGEF2, NEUROG1, NEUROD2, PCP4, ADRA2B, MMD

Further genes annotated to more specific terms (3):
- PROX1 (prospero homeobox 1)
- DLX1 (distal-less homeobox 1)
- DLX2 (distal-less homeobox 2)
